microRNA set: sodium ion export across plasma membrane (GO:0036376)
Species: Mus musculus
Database: miEAA, GO Annotations indirect mature

microRNAs (42):
mmu-miR-1192, mmu-miR-153-3p, mmu-miR-188-5p, mmu-miR-1894-3p, mmu-miR-190a-5p, mmu-miR-1942, mmu-miR-1971, mmu-miR-1981-5p, mmu-miR-1a-3p, mmu-miR-2136, mmu-miR-218-5p, mmu-miR-24-3p, mmu-miR-26a-5p, mmu-miR-297b-3p, mmu-miR-3065-5p, mmu-miR-3071-5p, mmu-miR-344d-3p, mmu-miR-344e-3p, mmu-miR-410-3p, mmu-miR-425-5p, mmu-miR-466a-3p, mmu-miR-466d-3p, mmu-miR-466d-5p, mmu-miR-466e-3p, mmu-miR-466i-5p,
mmu-miR-466k, mmu-miR-466l-5p, mmu-miR-466n-3p, mmu-miR-467g, mmu-miR-495-3p, mmu-miR-5104, mmu-miR-541-5p, mmu-miR-669a-5p, mmu-miR-669f-3p, mmu-miR-669f-5p, mmu-miR-669l-5p, mmu-miR-669m-3p, mmu-miR-669p-5p, mmu-miR-712-5p, mmu-miR-764-5p, mmu-miR-7b-5p, mmu-miR-9-5p
